differences
Homo sapiens, Harmonizome dataset GeneRIF Biological Term Annotations

Set type: biological term
Association: gene-biological term associations from literature-supported statements describing functions of genes
Measurement: association by literature curation

Genes (1296):
FOLH1, ABCC9, MC1R, AOC1, PKD2, KRT8, GSTM3, ICAM2, GRHL1, SMAD4, CTNNBL1, IL18, IRS2, RAMP2, BRCA1, HOXB4, TUBA1A, TAX1BP1, OPA1, SHBG, KCNJ11, PIM1, PRND, CALB1, CAMK2D,
HTR3A, MT-ATP6, GTF2I, POLG, FGFR1, BRIP1, NRG1, TP53, KITLG, VEGFA, DMD, CILP2, PAX7, TUBGCP3, TH, LDHB, E2F1, VDR, ELANE, SLC6A4, OXT, DDR1, CX3CL1, HES5, MECOM,
FBLN5, DYSF, TDO2, ELF3, MSH2, ORM1, KLK14, CTCF, CAPN10, HRAS, VTN, GBA2, TLR10, LTBP1, ADH1C, LAMC1, FSTL3, APOA5, EXO1, SLCO2B1, SLC12A1, CDKN1B, MIR708, TLR2, IKBKB,
CLOCK, HLA-B, TLR3, KRAS, ANG, PTPN22, GSTM1, DSG2, RELA, ABCG2, ADA, CYP1A2, ACP5, CHRNA4, KCNJ2, STK11, STAT2, IL33, STAT3, MMP3, CSF1, PDCD1, CETP, APOH, MMP24,
GRM6, CGGBP1, IDE, IAPP, MTOR, INPP5D, CYP19A1, TIMP1, MTRR, PARP1, TRNP1, HSF1, MAPK14, MAOB, RAMP1, GADD45B, CLGN, PTPRS, ADAM33, SERPINA1, CHD1, MOS, CYP3A43, ITGA3, DPYD,
ADRB2, SPP1, HSPB2, OCA2, NR3C1, ITGB2, MATK, SIGMAR1, POLH, DAZL, MICA, METAP1, SERPINA12, CTSG, TCF7L2, MMP1, EGF, PDGFA, DAOA-AS1, MDC1, CD34, BDKRB2, BST2, SNCA, CD209,
SLCO1C1, SLC2A4, ERP29, YWHAZ, STMN2, RAD50, ACP1, PTAFR, KRT16, MEIS1, USH2A, IL4R, TNFRSF11A, DBH, PIK3C2B, F2, HLA-DRB4, NEFL, GRIK2, TRIB1, RNASEL, HDAC2, APOA1, DRAXIN, SNX14,
CYP3A5, FCGR3B, FABP7, CFLAR, RYR2, IL11, NECTIN2, MAGEA12, CRH, ODC1, SFPQ, IDH1, DPYSL2, DCLRE1A, PITX2, CHRNA3, SELP, H19, HLA-DQB1, NOS1, CD80, CASR, DCC, YAP1, TFAP2B,
TRPM1, PTPRC, COQ10A, DEFA3, AKR1A1, ATP6V0E2, HCG9, KLRD1, SLC7A5, ATXN7, LAMA1, TNFRSF1B, CBLB, IL6ST, RRM1, APOC3, IL34, TXNRD2, SPAST, XRCC6, LASP1, SLC2A1, ROS1, MYO3A, GRK2,
CCN2, PAX3, SEMG2, RTN4, NOTCH1, SFTPA2, IL22, PER1, GDNF, NPPB, TAS1R2, HES1, MIR375, FFAR1, KLRC1, COL1A1, CALR, SDC3, VASH2, CASP3, LTA, SERPINB3, AURKA, DDC, SNRPE,
APOC2, CYP17A1, RPSA, CAMK2A, NPPC, SSB, FGFR3, CYP1A1, FGF13, F8, TNNI3, FCN2, HSD3B2, HNMT, KCNK2, GCK, NEUROG2, CD47, ABO, PNPLA2, HTR1A, ABCB1, FCER2, HEBP2, TGM2,
CASP9, COL9A2, JUN, BCHE, IL13RA2, RALGDS, MIR143, NOTCH2, CD1D, IL27, CRYAB, RUVBL2, SLPI, ITGAV, STS, TIMP4, MSH6, HCRT, IL17RA, MAPK3, MCPH1, IL23R, PSMB5, LGALS2, NMB,
KCNJ12, DSCAM, CDK9, HMGA2, ADAM17, API5, MYBPC3, GJA5, SLC15A1, GC, KIT, MFSD2A, TACR1, SLC4A1, VPS52, LY96, C1QTNF3, HSPA1A, LDHA, TAP1, HSPD1, SNAP25, NLRP3, BMP4, PSPN,
TRIM5, CDKN1A, TPM1, ERBIN, CD81, CFL1, IRGM, CNTFR, ACACB, IL7R, TFRC, MKI67, LTC4S, ERAP2, DAG1, FAS, CCL2, PCBP2, PABPC1, SOD3, LINGO1, SLC29A1, IL7, TLR7, ERBB4,
ERCC3, MC2R, SYNM, OAZ1, HLA-DQA1, SLC6A3, RETN, RGS2, FCGR2B, WWC1, EWSR1, CX3CR1, IRF4, BCL6, TNRC6C, CD2AP, DROSHA, DTNA, CXCL5, BCL2L1, RNASE3, GGCX, GLO1, CDC7, NAT2,
DSTN, ARRB2, BRAF, WNK1, IGF1, DRD1, CD14, CDKN2A, SCO2, MMP10, CD4, CD8A, RGS7, BMPR2, APEX1, CCN1, GNL3L, LYVE1, KCNE2, PKM, GATA3, MMP25, PMP22, ARR3, GABRB2,
COL1A2, PDE4D, KCNMB2, LCN2, ESD, SNCG, DRD2, PSMB9, MAPK8, SNRPN, TLR5, TYR, CD33, TPMT, GPX1, KIR2DL4, P2RY12, MYH7, HTR2C, PF4, KCNH2, LRRTM3, MPL, S1PR5, GHR,
SOS1, MTR, ADAM28, MMP2, CCL17, CAV1, CYP7B1, IL4, GATA6, ENPP1, PHOSPHO1, FOS, RAB5B, TYMS, NF1, NQO1, NTRK2, VKORC1, EIF4A1, IL1B, ADORA2B, RAD51, HAS2, FTO, TREM2,
BAX, ERBB3, CCK, CSK, FURIN, MUC5AC, PPP3CB, KCNE1, BSG, PTPRG, TADA1, EGFR, MBNL2, CACNA1C, ARF1, APOA4, GLS2, TNFSF13, ITGA4, VPS53, GJB2, SLC11A1, NOS3, KCNB1, CLDN7,
MSMB, INSL3, PECAM1, EIF5A, SLC15A2, ESR2, ADCYAP1R1, MUC5B, ABAT, GABRA6, AGER, MMP11, ITGB3, CD28, BEST1, KCNMB4, APOL1, CAT, IGHE, IL2RB, ANGPT2, MIR379, APOBEC3G, KISS1, CEBPA,
DBI, GLUD1, CFH, PREP, SOX11, CD274, CHMP2B, NTF4, CALCRL, NME1, GJA1, GSR, XRCC4, PGRMC1, LILRB2, HSD11B2, TSHR, ATP7B, HOXA10, MYH9, ADRA2C, G6PD, FABP6, DKK1, TPH1,
ADRA1A, CCL3L1, GBA1, BMP6, TAS2R38, CYP11B2, ARPC4, TSPO, CYP27B1, PAEP, RAC1, MEFV, F2RL3, ANGPT1, APOE, RXFP2, NAT1, ARTN, TLR1, LGALS7, DLC1, SLC22A1, SNCB, APC, SLC6A1,
GALT, PRNP, MX1, TNXB, F3, CLDN2, DLG5, TLR4, FOXO1, EPB41, INHBB, PROM1, SLC6A2, IGF1R, STMN3, EPHX1, RBP4, KCNH1, ATP2B4, TRPV1, ANGPTL4, FASN, RUVBL1, TP73, EIF5A2,
ACTN3, CNR1, CLEC9A, HOXB5, THBS1, TYMP, SENP1, CRP, PRKAR1A, HSP90AB1, MS4A1, OPRD1, TPP2, DCLRE1C, F13A1, ERCC2, SDHB, FGFR2, S100B, PGR, VCP, ALAD, ARID5B, SLC67A1, RLN3,
TPH2, PPARG, PSEN1, F5, CRHR1, HSPA1B, CDH1, CEACAM5, DAOA, PTEN, CST3, DCLRE1B, FGA, HLA-G, PRKDC, HBA2, IL12A, TTN, SNURF, INHBC, REL, TERT, GALNT2, PYY, WT1,
HBA1, CYP2C8, MMP9, GABRR1, PADI4, F13B, GPR42, ACTA2, XRCC3, CCR2, MRPS30, ASPN, TGFBR2, XDH, CLEC4M, CYP4A11, ADRA1B, ELN, PKD1, ICAM1, P2RX1, UGT2B15, TKT, HDAC1, ITPA,
MCHR1, UNG, PDYN, GSK3B, WNK4, SLC8A1, CTAG1B, BMP7, TIMP2, UGT1A6, RECK, KCNN3, PPP3CC, GPX4, HLA-DRB5, DUT, SPDEF, PRKD2, GRIA1, GABRA2, PHOSPHO2, PEPD, ATM, GNLY, DLG1,
PDCD1LG2, TSC1, DTNBP1, IFNL3, PRKCB, NOD2, IL2, ENO2, AGT, NPFFR2, DNM1, CYSLTR1, LEP, STAB2, FABP4, TP63, ANKK1, CES1P1, TET1, CCL22, PFKFB1, TGFB3, APOC1, PLA2G4A, RGS4,
ALB, ERCC1, FOLH1B, ZRANB3, STAT1, IL6R, ACTN2, MUC1, VHL, TGFB1, DPP4, MAGEA3, NR1I2, LDLR, DIABLO, ALPG, PAX6, CADM1, GZMB, SLC28A2, CYP2E1, SDHD, RRIS, GAST, CFTR,
UGT2B7, TRAF1, NHS, PPARA, PGM1, CNP, ANTXR2, ETS2, AGPAT1, TAP2, PIWIL1, SCNN1A, MAT2B, GAB2, PROC, TNF, HIF1A, SIRPA, ITGA1, POPDC1, CASP7, SGCG, HELLS, IFITM3, EDN1,
PAX9, NOD1, INSIG2, CYP3A7, CLPTM1L, PHF2, EGLN1, LOXL1, DNM3, PPP3R1, MDM2, MAP2, NKPD1, P2RY2, VPS54, CYP4F2, AKAP10, CXCL14, CXCL12, ALPL, AR, CCL5, THRAP3, VWF, ANXA4,
CACNG2, OGG1, IFNA1, TRPV3, ACKR1, HTR4, FLI1, STGC3, SOD2, CA2, GTF2H5, ERBB2, MMP13, CD59, IDO1, SERPINB5, MLH1, EPAS1, MAPK7, KRT1, CXCL8, CLN5, HLA-DRB1, GPR17, NBN,
TTR, DHFR, KRT6A, ATP7A, NOG, UCP3, SCARB1, FADS1, SCN1A, CDKN3, SLC22A6, HOXD13, AKT1, CD40LG, ATXN7L3, LRP5, TNFSF13B, RBP1, S100A13, JAK2, POR, BGLAP, SLC29A2, ALPI, NR4A2,
RB1, MIR499A, UST, DNAAF4, MIR145, MC4R, F12, PTH, HLA-A, CLEC4G, MAPT, SELE, TIMM10, TRPS1, MTHFR, CLN3, GABRG2, DRD3, SLC12A5, WNT3A, ABCA1, LIPC, SLC10A2, TSPAN1, FSHR,
MME, ANGPTL6, FOXP3, CHUK, BRCA2, GLUD2, MYOCD, CHRNB4, IL17A, FCGR2A, RXRG, LCT, MBL2, SCNN1D, PHOX2B, VIM, GAD2, CYP2C19, NR1I3, IL1R1, PNP, CACNA1B, CDK4, NKX2-5, SMUG1,
BMP15, PNPLA3, NRAS, DRD4, NUP107, ELK1, XPA, LPL, TFAP2A, TRAF2, CYP3A4, CXCR3, PSMB8, TYROBP, NOS2, IL21R, SLCO1B1, APP, HOXB8, FADS2, COCH, FABP2, FGFR4, ITGA2, CCR5,
IL2RA, KCNJ4, LCAT, CCNA2, ASPM, MTHFD1, RAP1A, TAF15, OPRM1, ADRA2A, ANGPTL3, PCYT2, CDKN1C, TSC2, CBL, F11R, AHR, MGP, EIF4A2, OGDH, IL12B, UGT1A1, HSD3B1, CD52, C9orf72,
CYP2D6, FFAR3, GCH1, CYP7A1, SLC22A9, SPARC, TNIP3, CXCR4, GJB6, SPN, FRMD7, GABRR2, GAD1, RARB, TLR9, H3-4, APOBEC3F, MYC, BIRC3, TOP1, PTMA, KCNJ8, ABCC2, STMN1, TNFSF11,
CTNNBIP1, HSPA4, PNMT, EGR4, TAS1R1, NTF3, MITF, LTBP4, CTNNB1, MIR146A, PENK, SOX2, ERG, RPE65, GNB3, IL1RN, TGFA, APOBEC3H, HP, UGT1A8, RRM2, BLM, CSF2, TRIT1, SMN1,
FOSL1, AHRR, CAMK2B, POU5F1, RET, TFPI, HCK, SOST, S100A12, SDC1, HINT3, SLC2A3, ABCC8, AEBP1, PRH1, SRY, AKR1B1, UGT1A, C3, ADH1B, FNDC5, CLDN3, HS2ST1, SLC13A2, CYP2R1,
GNPTG, TJP1, NFKBIA, MTNR1B, IL10, PFN1, MTM1, HTT, FGG, CYP46A1, MYCN, SLC9A1, BCL2, MIR142, IGF2, GCG, MT1A, IL17F, GRN, GRK5, CD40, NGF, PTGS2, TNFAIP3, HNF1A,
CYP2W1, DNM2, DICER1, RNASE1, CAMK2G, HFE, NFATC2, FABP1, CBS, EFNB1, SFTPB, AICDA, DEFB1, SIRT2, SLC25A12, KDM4C, RARRES2, KIF2C, HK2, ARID1A, TUBB, B2M, HDAC9, PIK3CA, FTMT,
SKP2, ADIPOQ, INS, CTLA4, GFAP, MIR541, RARA, MPO, HARS1, FGF20, H2AX, RTN4R, NAMPT, SUOX, APOB, IGFBP1, IRS1, AMH, MRE11, DNMT3B, BPIFA1, LEPQTL1, HLA-DRB3, AQP5, ACE,
SORL1, TAS1R3, TNFRSF11B, TBXA2R, SRC, TIMP3, MBNL1, HTR1B, HRH2, MECP2, IL6, HLA-C, LRRK2, TNNT2, SLC44A2, SLC30A8, TUBGCP2, IGFBP2, NAGA, NR3C2, NES, OTX2, REN, TGFB2, AQP4,
KLK1, B3GAT1, BMP1, AVP, COMT, SAT1, ACHE, GDF15, GPM6B, GSTT1, EEF1A1, HSPB1, PON1, METAP2, SLC26A4, BDNF, PTCH1, MDM4, CASP1, MB, GHSR, STX1A, NR1H4, PPP3CA, IL23A,
CYP1B1, RYR1, MAGEA4, HBB, CALCA, B3GALNT1, GP1BA, SCN5A, FANCC, MSTN, KIR2DS4, IDH2, FGF4, NCAM1, SCNN1G, TF, FCGR3A, RAMP3, PIEZO1, KLK3, NRTN, LEPR, FLT3, PLPP3, ARMS2,
TG, CCND1, IGH, SMN2, BLK, MIR137, NOTCH3, INPPL1, KIR3DL2, CYBA, CYP2A6, GSTP1, MIF, IRF5, HRH1, SLC17A3, PPARGC1A, ENG, RORA, CYP2C9, RBPJ, TNFRSF1A, APOBEC3C, INSR, BIRC2,
PER3, P2RX7, PON2, MMP8, NRF1, FMR1, FCRL1, GP6, ALPP, IL1A, UGT1A9, PLA2G2A, TXNRD1, HMOX2, TLR8, TMPRSS2, GABRA1, GNAS, XRCC1, GJB1, EPO, ALDH2, TNFRSF8, HGF, P2RY1,
RBM20, DPEP3, CHGA, NPY, CYP2B6, MIR21, PCSK1N, PRKN, CHRNB3, GHRL, PTGIR, FGF2, CCR7, AP2M1, MAOA, NF2, FKBP5, KPNA1, AGTR1, GPX3, FCN3, ACLY, ITGAM, UCP2, ADRB1,
FN1, PYGM, PTK2, DYRK1A, CHIT1, TOMM40, SYNC, SURF1, GH1, ITGB1, GSTO2, TNC, KCNQ1, HTR2A, SERPINE1, SOD1, SLC12A7, CA9, GABRR3, MAPK1, KDR, HSPA1L, IFNG, CD44, HSPA9,
MAP3K1, ACADSB, SLC16A1, IGFBP3, SREBF1, ITGAL, CD86, NFKB1, XIAP, VCAM1, PCSK9, SIGLEC7, CYP24A1, PML, CACNA1A, PIWIL2, SFTPA1, AANAT, NUP133, LGALS3, SEMG1, CCKAR, GIPR, UGT1A7, F8A1,
CTSD, FMO3, RXRA, NTRK3, SLC5A7, SCNN1B, SLCO1B3, PIAS1, TAC3, FTH1, ITLN1, CGA, PLA2G7, SPINT2, FOXP2, HTR3B, ESR1, ATF3, DNLZ, TACR3, OXTR
